# synaptic vesicle lumen acidification (GO:0097401)

Organism: Mus musculus
Source: miEAA, GO Annotations indirect mature

microRNAs (24):
- mmu-miR-301b-3p
- mmu-miR-129-5p
- mmu-miR-340-5p
- mmu-miR-362-3p
- mmu-miR-206-3p
- mmu-miR-9-5p
- mmu-miR-24-3p
- mmu-miR-329-3p
- mmu-miR-26a-5p
- mmu-miR-1199-5p
- mmu-miR-124-3p
- mmu-miR-19b-3p
- mmu-miR-682
- mmu-miR-362-5p
- mmu-miR-17-5p
- mmu-miR-324-3p
- mmu-miR-7b-5p
- mmu-miR-1306-5p
- mmu-miR-1a-3p
- mmu-miR-488-3p
- mmu-let-7b-5p
- mmu-miR-30e-5p
- mmu-miR-181a-5p
- mmu-miR-34b-5p
